Organism: Canis lupus familiaris
Source: Gene Ontology annotations
Aspect: biological process
Evidence codes: IBA biological aspect of ancestor; IEA electronic annotation

Genes annotated directly (4):
- EZR (ezrin): involved in, IBA; IEA
- NF2 (NF2, moesin-ezrin-radixin like (MERLIN) tumor suppressor): involved in, IBA
- PTPN23 (protein tyrosine phosphatase non-receptor type 23): involved in, IEA
- RDX (radixin): involved in, IBA; IEA

GO term: positive regulation of early endosome to late endosome transport
Any process that activates or increases the frequency, rate or extent of early endosome to late endosome transport.
Identifier: GO:2000643
Parent terms: is a positive regulation of intracellular transport; is a regulation of early endosome to late endosome transport
Regulates: positively regulates early endosome to late endosome transport
